# BL8710 (SASH1)

Organism: Homo sapiens
Source: Harmonizome dataset NURSA Protein Complexes
Set type: protein complex
Association: protein-protein complex associations by identification of protein in complex recovered using IP-MS
Measurement: protein complex by immuno-precipitation followed by mass spectrometry

Genes (36):
ADD1 ADD3 ANXA1 DBT DCP1A DLAT DLD DLST EDC3 EEF1A1 FAM161A FLNA HILPDA HNRNPR HNRNPU HSPA1B HSPA2 HSPA5 HSPA6 HSPA8 LMNA NUCLEOLIN OGDHL PBRM1 PDHX
SASH1 TOP2A TP53BP1 TRIM21 TUBA3E TUBB TUBB2A TUBB4B TUBB6 UBQLN1 VIM
